Organism: Rattus norvegicus
Source: Alliance of Genome Resources disease annotations
Evidence codes: IEA electronic annotation

Associated genes (1):
- Greb1l (GREB1 like retinoic acid receptor coactivator): implicated via orthology, IEA based on GREB1L (Hsa)

Disease: autosomal dominant nonsyndromic deafness 80
An autosomal dominant nonsyndromic deafness characterized by congenital deafness associated with absent or malformed cochleae and eighth cranial nerves that has material basis in heterozygous mutation in the GREB1L gene on chromosome 18q11.
Identifier: DOID:0070602
Synonyms: autosomal dominant deafness 80; DFNA80; HEARING LOSS, AUTOSOMAL DOMINANT 80
Parent terms: is a autosomal dominant nonsyndromic deafness
